abnormal respiratory system physiology
Mus musculus, Mouse Genome Informatics, Mammalian Phenotype annotations of single-gene genotypes

any functional anomaly of the pulmonary system; inability or reduced ability to intake and exchange oxygen and carbon dioxide with the environment

Identifier: MP:0002133
Synonyms: respiratory system dysfunction; respiratory system physiology abnormalities; respiratory system: respiratory distress/failure/functional anomalies
Parent terms: is a respiratory system phenotype
Child terms with annotated genes: abnormal respiration (611); abnormal mucociliary clearance (16); emphysema (39); abnormal pulmonary circulation (69); respiratory system inflammation (212); abnormal surfactant physiology (42); pleural effusion (14); pneumothorax (1); abnormal lung hysteresivity (5); abnormal lung elastance (36); abnormal lung tissue damping (16); abnormal bronchoconstrictive response (16); respiratory acidosis (1); epistaxis (1); abnormal respiratory epithelium physiology (57); increased lung apoptosis (9); coughing (2); sneezing (2)
Further genes annotated only to more specific terms: 842

Genes whose perturbation gives this phenotype (57):
- Adgrf5 (adhesion G protein-coupled receptor F5): Adgrf5<tm1.2Jpbs>/Adgrf5<tm1.2Jpbs> PMID:23590306
- Aqp1 (aquaporin 1): Aqp1<tm1Ask>/Aqp1<tm1Ask> PMID:10613915
- Atp7a (ATPase, copper transporting, alpha polypeptide): Atp7a<Mo-blo>/Y PMID:937819
- Bloc1s6 (biogenesis of lysosomal organelles complex-1, subunit 6, pallidin): Bloc1s6<pa>/Bloc1s6<pa> PMID:8441253
- Bpifb1 (BPI fold containing family B, member 1): Bpifb1<tm1a(KOMP)Wtsi>/Bpifb1<tm1a(KOMP)Wtsi> PMID:28851744
- Bpnt2 (3'(2'), 5'-bisphosphate nucleotidase 2): Bpnt2<Gt(RST634)Byg>/Bpnt2<Gt(RST634)Byg> PMID:18695242
- Ccr3 (C-C motif chemokine receptor 3): Ccr3<tm1Cge>/Ccr3<tm1Cge> PMID:17060636
- Cebpd (CCAAT/enhancer binding protein delta): Cebpd<tm1Pfj>/Cebpd<tm1Pfj> PMID:23177475
- Cftr (CF transmembrane conductance regulator): Cftr<tm2Hgu>/Cftr<tm2Hgu> PMID:11823443
- Chd2 (chromodomain helicase DNA binding protein 2): Chd2<Gt(RRBO46)Byg>/Chd2<+> PMID:16810678
- Chrm3 (cholinergic receptor, muscarinic 3, cardiac): Chrm3<tm1Jwe>/Chrm3<tm1Jwe> PMID:11959688
- Cox4i2 (cytochrome c oxidase subunit 4I2): Cox4i2<tm1Hutt>/Cox4i2<tm1Hutt> PMID:22730437
- Crh (corticotropin releasing hormone): Crh<tm1Maj>/Crh<tm1Maj> PMID:7830793
- Ctsh (cathepsin H): Ctsh<tm1Thre>/Ctsh<tm1Thre> PMID:22022579
- Dnah1 (dynein, axonemal, heavy chain 1): Dnah1<tm1Ihgg>/Dnah1<tm1Ihgg> PMID:11371505
- Fbxw7 (F-box and WD-40 domain protein 7): Fbxw7<tm1.1Iken>/Fbxw7<+> PMID:29386660
- Fstl1 (follistatin-like 1): Fstl1<tm1Ajn>/Fstl1<tm1Ajn> PMID:31834999
- Gata1 (GATA binding protein 1): Gata1<tm6Sho>/Gata1<tm6Sho> PMID:15375268
- Has3 (hyaluronan synthase 3): Has3<tm1Daq>/Has3<tm1Daq> PMID:15790861
- Hat1 (histone aminotransferase 1): Hat1<tm1.1Mrpa>/Hat1<tm1.1Mrpa> PMID:23754951
- Hmox2 (heme oxygenase 2): Hmox2<tm1Poss>/Hmox2<tm1Poss> PMID:9486970
- Hydin (HYDIN, axonemal central pair apparatus protein): Hydin<hy3>/Hydin<hy3>
- Igf1 (insulin-like growth factor 1): Igf1<tm1Ts>/Igf1<tm1Ts> PMID:8276243
- Ighm (immunoglobulin heavy constant mu): Ighm<tm1Cgn>/Ighm<tm1Cgn> PMID:16272283; Ighm<tm1Cgn>/Ighm<tm1Cgn> PMID:11937563
- Jam3 (junction adhesion molecule 3): Jam3<tm1Rha>/Jam3<tm1Rha> PMID:17455169
- Kcne3 (potassium voltage-gated channel, Isk-related subfamily, gene 3): Kcne3<tm1.1Tjj>/Kcne3<tm1.1Tjj> PMID:20051516
- Kdm6b (KDM1 lysine (K)-specific demethylase 6B): Kdm6b<tm1.1Rfw>/Kdm6b<tm1.1Rfw> PMID:23452852
- Lilrb4a (leukocyte immunoglobulin-like receptor, subfamily B, member 4A): Lilrb4a<tm1Eol>/Lilrb4a<tm1Eol> PMID:17761953
- Lrp2 (low density lipoprotein receptor-related protein 2): Lrp2<tm1Her>/Lrp2<tm1Her> PMID:8710893
- Ltb4r1 (leukotriene B4 receptor 1): Ltb4r1<tm1Tksh>/Ltb4r1<tm1Tksh> PMID:16177061
- Ltbp4 (latent transforming growth factor beta binding protein 4): Ltbp4<Gt(E301B04)Wrst>/Ltbp4<Gt(E301B04)Wrst> PMID:25713297
- Mtm1 (X-linked myotubular myopathy gene 1): Mtm1<tm1Itl>/Y PMID:22068590
- Myd88 (myeloid differentiation primary response gene 88): Myd88<tm1Aki>/Myd88<tm1Aki> PMID:17626835
- Nfe2l2 (nuclear factor, erythroid derived 2, like 2): Nfe2l2<tm1Mym>/Nfe2l2<tm1Mym> PMID:15208274
- Nfib (nuclear factor I/B): Nfib<tm1Rmg>/Nfib<tm1Rmg> PMID:21513708
- Nos2 (nitric oxide synthase 2, inducible): Nos2<tm1Lau>/Nos2<tm1Lau> PMID:11504701
- Npc1 (NPC intracellular cholesterol transporter 1): Npc1<m1N>/Npc1<m1N> PMID:23843985
- Panx1 (pannexin 1): Panx1<tm1a(KOMP)Wtsi>/Panx1<tm1a(KOMP)Wtsi> PMID:21606493
- Prop1 (paired like homeodomain factor 1): Prop1<tm1Sac>/Prop1<tm1Sac> PMID:15459176
- Psap (prosaposin): Psap<tm2Ggb>/Psap<tm2Ggb> PMID:18480170
- Rock1 (Rho-associated coiled-coil containing protein kinase 1): Rock1<tm1Liao>/Rock1<+> PMID:15956119
- Ror1 (receptor tyrosine kinase-like orphan receptor 1): Ror1<tm1Ymi>/Ror1<tm1Ymi> PMID:11713269
- Runx3 (runt related transcription factor 3): Runx3<tm1Yg>/Runx3<tm1Yg> PMID:14765120
- Selenon (selenoprotein N): Selenon<tm1Begg>/Selenon<tm1Begg> PMID:23325319
- Sftpa1 (surfactant associated protein A1): Sftpa1<tm1Haw>/Sftpa1<tm1Haw> PMID:11867335
- Slc27a4 (solute carrier family 27 (fatty acid transporter), member 4): Slc27a4<wrfr>/Slc27a4<wrfr> PMID:12697906
- Stxbp2 (syntaxin binding protein 2): Stxbp2<tm1Bdic>/Stxbp2<+> PMID:22694344
- Tcrb (T cell receptor beta chain): Tcrb<tm1Mom>/Tcrb<tm1Mom> PMID:11937563
- Tcrd (T cell receptor delta chain): Tcrd<tm1Mom>/Tcrd<tm1Mom> PMID:11937563
- Timp3 (tissue inhibitor of metalloproteinase 3): Timp3<tm1Rkho>/Timp3<tm1Rkho> PMID:11560951
- Tlr2 (toll-like receptor 2): Tlr2<tm1Aki>/Tlr2<tm1Aki> PMID:15843573
- Tlr3 (toll-like receptor 3): Tlr3<tm1Flv>/Tlr3<tm1Flv> PMID:16424225
- Tlr4 (toll-like receptor 4): Tlr4<Lps-d>/Tlr4<Lps-d> PMID:15731076; Tlr4<tm1Aki>/Tlr4<tm1Aki> PMID:17626835
- Tmem38b (transmembrane protein 38B): Tmem38b<tm1Hta>/Tmem38b<tm1Hta> PMID:19515693
- Trpv4 (transient receptor potential cation channel, subfamily V, member 4): Trpv4<tm1Rck>/Trpv4<tm1Rck> PMID:17008604
- Wnt2 (WNT family member 2): Wnt2<tm1.1(rtTA)Eem>/Wnt2<tm1.1(rtTA)Eem> PMID:19686689
- Zfp451 (zinc finger protein 451): Zfp451<em1Ssli>/Zfp451<em1Ssli> PMID:38600524
